Organism: Homo sapiens
Source: Harmonizome dataset DISEASES Text-mining Gene-Disease Association Evidence Scores
Set type: disease
Association: gene-disease associations from automated text-mining of biomedical literature
Measurement: association by text-mining

Genes (12):
NRP1, CFI, PRF1, AQP1, OCLN, AQP4, MBP, TNFRSF1A, IL1RN, FLT1, FASLG, TNFRSF1B

Set: acute hemorrhagic leukoencephalitis
A very rare form of acute disseminated encephalomyelitis, characterized by a brief but intense attack of inflammation and necrotizing vasculitis of venules and hemorrhage, and edema. (Human Disease Ontology, DOID_10992)
